Compound: DORZOLAMIDE HYDROCHLORIDE
Species: Homo sapiens
Database: DSigDB
Evidence: approved drug, PubChem bioassay activity

Targets (1):
- CA2 (carbonic anhydrase 2)
